natural killer cell leukemia
Homo sapiens, Harmonizome dataset DISEASES Text-mining Gene-Disease Association Evidence Scores

Set type: disease
Association: gene-disease associations from automated text-mining of biomedical literature
Measurement: association by text-mining

Genes (43):
- NCAM1 (neural cell adhesion molecule 1)
- CD7 (CD7 molecule)
- GLIS2 (GLIS family zinc finger 2)
- TIA1 (TIA1 cytotoxic granule associated RNA binding protein)
- GZMB (granzyme B)
- ASRGL1 (asparaginase and isoaspartyl peptidase 1)
- CD33 (CD33 molecule)
- SERPINB9 (serpin family B member 9)
- PRF1 (perforin 1)
- B3GAT1 (beta-1,3-glucuronyltransferase 1)
- CD38 (CD38 molecule)
- CD5 (CD5 molecule)
- ZFYVE9 (zinc finger FYVE-type containing 9)
- CXCR1 (C-X-C motif chemokine receptor 1)
- CD52 (CD52 molecule)
- PRDM1 (PR/SET domain 1)
- KLRD1 (killer cell lectin like receptor D1)
- S100A10 (S100 calcium binding protein A10)
- CD4 (CD4 molecule)
- CD22 (CD22 molecule)
- KIR3DL1 (killer cell immunoglobulin like receptor, three Ig domains and long cytoplasmic tail 1)
- GNLY (granulysin)
- FOXO3 (forkhead box O3)
- KLRC1 (killer cell lectin like receptor C1)
- UGCG (UDP-glucose ceramide glucosyltransferase)
- KIR2DL1 (killer cell immunoglobulin like receptor, two Ig domains and long cytoplasmic tail 1)
- FUT4 (fucosyltransferase 4)
- ITGAM (integrin subunit alpha M)
- SERPINB6 (serpin family B member 6)
- SKP1 (S-phase kinase associated protein 1)
- FCGR1A (Fc gamma receptor Ia)
- C1QBP (complement C1q binding protein)
- CD34 (CD34 molecule)
- ABCB4 (ATP binding cassette subfamily B member 4)
- CCR5 (C-C motif chemokine receptor 5)
- F10 (coagulation factor X)
- CDKN2A (cyclin dependent kinase inhibitor 2A)
- PDLIM7 (PDZ and LIM domain 7)
- ITGAL (integrin subunit alpha L)
- FASLG (Fas ligand)
- ABCB1 (ATP binding cassette subfamily B member 1)
- MPO (myeloperoxidase)
- SERPINB1 (serpin family B member 1)
